Organism: Homo sapiens
Source: miEAA, NPInter mature

microRNAs (66):
hsa-miR-103a-2-5p, hsa-miR-107, hsa-miR-1182, hsa-miR-1237-3p, hsa-miR-1271-5p, hsa-miR-128-3p, hsa-miR-138-2-3p, hsa-miR-155-3p, hsa-miR-15a-3p, hsa-miR-15b-3p, hsa-miR-16-1-3p, hsa-miR-182-3p, hsa-miR-195-3p, hsa-miR-199a-3p, hsa-miR-199b-3p, hsa-miR-19a-3p, hsa-miR-19b-1-5p, hsa-miR-200b-3p, hsa-miR-200c-3p, hsa-miR-2052, hsa-miR-21-3p, hsa-miR-216a-3p, hsa-miR-216b-5p, hsa-miR-223-3p, hsa-miR-2278,
hsa-miR-29b-1-5p, hsa-miR-30a-3p, hsa-miR-30b-3p, hsa-miR-30c-1-3p, hsa-miR-30d-3p, hsa-miR-30e-3p, hsa-miR-3127-5p, hsa-miR-3129-5p, hsa-miR-3168, hsa-miR-3175, hsa-miR-3192-5p, hsa-miR-338-3p, hsa-miR-342-3p, hsa-miR-3681-3p, hsa-miR-374a-3p, hsa-miR-374b-3p, hsa-miR-409-3p, hsa-miR-424-3p, hsa-miR-4256, hsa-miR-4264, hsa-miR-4272, hsa-miR-4277, hsa-miR-429, hsa-miR-450b-3p, hsa-miR-452-3p,
hsa-miR-483-3p, hsa-miR-489-3p, hsa-miR-497-3p, hsa-miR-544a, hsa-miR-545-3p, hsa-miR-548n, hsa-miR-569, hsa-miR-570-3p, hsa-miR-607, hsa-miR-626, hsa-miR-650, hsa-miR-6838-5p, hsa-miR-877-3p, hsa-miR-92a-1-5p, hsa-miR-942-5p, hsa-miR-96-3p

microRNA set: TACC1
